GO term: Pyrin domain binding
Species: Danio rerio
Database: Gene Ontology annotations
Description: Binding to a Pyrin (PAAD/DAPIN) domain, a protein-protein interaction domain that has the same fold as the Death domain.
Identifier: GO:0032090
Synonyms: DAPIN domain binding; PAAD domain binding
Parent terms: is a protein domain specific binding
Aspect: molecular function
Evidence codes: IPI physical interaction

Genes annotated directly (2):
- pycard (PYD and CARD domain containing): enables, IPI with caspa (has input caspa) PMID:12464617
- caspa (caspase a): enables, IPI with pycard (has input pycard) PMID:12464617
